# homeostatic process

Organism: Xenopus laevis
Source: Gene Ontology annotations
Aspect: biological process
Evidence codes: IEA electronic annotation

Any biological process involved in the maintenance of an internal steady state. Homeostasis allows cells and organisms to maintain stable internal conditions despite varying external conditions.

Genes annotated directly: acts upstream of or within, IEA (5):
atp6v1al.L, atp6v1a.S, appl2.L, atp6v1a.L, itgb1.S

Further genes annotated to more specific terms (151):
pm20d1.L, flvcr1.S, gcm2.S, smdt1.S, cnnm2.L, nxnl1.L, foxk2.L, slc9a6.L, cd40.L, il1b.S, fth1.2.L, calb1.S, nemp1.S, ryr1.L, uba5.S, ppargc1a.S, letm1.L, flvcr1.L, cnnm2.S, vsig1.L, stat3.L, adcy8.S, slc30a5.L, ccdc47.L, g6pc1.3.L,
stim2.S, scnn1g.L, atp2c1.S, xpr1.L, fbxl5.L, mcu.S, mcu.L, slc30a7.L, poc1b.L, lyn.L, atp1b1.S, slc30a7.S, tsku.S, commd1.L, ube2s.L, adcy8.L, sephs1.S, slc9a7.L, fthi.S, slc7a11.L, smdt1.L, bbs1.L, cd40.S, lmo2.S, ubap2.S,
ampd2.S, nemp1.L, slc9a1.S, fitm2.L, slc15a4.L, atp2c1.L, app.L, trim32.L, g6pc1.2.L, has2.S, MGC76132.L, scara5.S, tnfrsf11a.L, ncoa4.S, slc30a5.S, pik3r1.S, lrrc8e.L, mcub.S, ubap2.L, stk11.L, cyb561.L, XB5993457.S, rgn.L, ireb2.L, ryr3.L,
wfs1.L, kcnk16.L, hk1.L, lamtor1.S, txnrd3.L, slc39a9.L, ncoa4.L, ubap2l.S, gata1.L, slc7a11.S, aqp4.L, slc30a9.S, metrnl.L, tsku.L, g6pc1.3.S, foxo1.L, slc9a8.S, flcn.S, ldah.L, g6pc1.S, wfs1.S, slc9a7.S, g6pc1.2.S, tmco1.S, gck.L,
fth1.L, hk3.S, scnn1a.L, fth1.S, stk11.S, gsr.L, cybrd1.L, nxnl2.L, nr1h4.L, slc9a4.S, ccdc47.S, letm1.S, cnnm1.L, sco2.S, hkdc1.L, calb1.L, hamp2.L, ppargc1a.L, mcub.L, scnn1b.L, poc1a.L, wnk3.S, epor.L, clns1a.S, clns1a.L,
atp1a1.L, hkdc1.S, tfrc.L, bola2B.L, g6pc1.L, atp13a2.L, slc9a9.L, cftr.L, ube2c.L, tfrc.S, fxn.L, slc9a1.L, slc9a5.L, casr.S, sephs1.L, hk3.L, cnnm4.L, bglap.S, slc39a9.S, tal1.S, slc9a4.L, usf1.S, ampd3.S, pdzd8.S, ube2s.S,
ildr1.L

Identifier: GO:0042592
Synonyms: homeostasis
Parent terms: is a biological_process
Child terms with annotated genes: cellular homeostasis (81); multicellular organismal-level homeostasis (39); chemical homeostasis (108)
